Transcription factor: ZBTB1 (zinc finger and BTB domain containing 1)
Species: Homo sapiens
Database: ChEA3 tissue library, circulatory
Content: genes co-expressed with the factor in samples of this tissue

Co-expressed genes (300):
TUT7, RLF, ERBIN, ZNF654, PHF3, AFTPH, XRN1, ERCC6L2, ZBED6, ZNF292, PPP1R12A, ZDBF2, CEP350, ZFYVE16, ZNF148, BACH1, ESCO1, ZNF644, BTAF1, ZBTB11, MORC3, GOLGB1, SP3, CEP57, OXR1,
RP11-274B21.1, ZDHHC20, LTN1, ZC3H11A, VCPIP1, FGFR1OP2, CYLD, ZZZ3, PPP4R2, RASA2, RBAK, RLIM, TOGARAM1, WDR89, KIAA1586, MIA3, ZNF12, HELZ, RAPGEF6, ZBTB41, PPP4R3B, ZNF281, CAPN7, TRIP11, SETX,
KIF27, RHOT1, BIRC2, PHF20L1, CEP85L, ZMYM2, ZNF136, GPBP1, ARHGAP12, PUS10, BNIP2, AGTPBP1, UBR2, TRIM23, THOC2, ZNF451, USP47, DMXL1, ANKRD26, RAB8B, KDM5A, CEP295, PJA2, FBXL3, ACAP2,
ZFP30, CEP162, PRKD3, MAN1A2, ARFGEF1, USP33, ZNF160, MIB1, DMXL2, BBX, RGPD8, DENND4A, RB1CC1, MED13, BDP1, TAOK1, TBC1D23, NIN, MLH3, DNAJB14, RANBP2, CLK1, BLTP3B, ZNF84, CHD1,
KTN1, ZMYM5, CEP120, CCDC186, SH3YL1, BNIP3L, POLK, PDK3, ANKRD36, NPAT, LYST, FNDC3B, OSBPL8, SPOPL, ELF2, TPR, TET2, RUFY3, TASOR, SPAM1, SF3B1, AGGF1, ABCA1, JMJD1C, RIF1,
TRIM33, UBR5, TTC14, FAM76B, RMP64, ZRANB1, RSBN1, KDM3A, AKAP9, DENND4C, RNF13, RBM39, MAP3K2, BLTP1, REST, APLF, SMCHD1, KDM7A, DCP2, PIBF1, TBC1D12, TREM1, CHD2, SHOC2, PCF11,
PIKFYVE, WAPL, RNF217, GPCPD1, ZNF277, APPBP2, TRAPPC11, ATAD2B, ZNF24, ZNF189, ZNF140, USP34, CLK4, SLC60A2, RPS20P15, EDRF1, STAG1, TLK2, TTC21B, ANKRD36C, ZNF638, CACUL1, ETAA1, BRWD1, UBA6,
USP37, ZNF417, CNTLN, TRAPPC8, CTDSPL2, RP11-632K20.7, RBM41, BIRC6, FER, SPAG9, SOD2, TMF1, BRD10, DIS3, XIAP, PCM1, SWT1, CCNT1, UBE3A, SNX13, USP15, CHM, HBP1, CRYBG3, IRAK1BP1,
PKHD1, ZNF776, STX17, CENPC, RIC1, EPC2, SEPSECS, ARID2, SENP6, CEP135, HLTF, RP1-261D10.1, ARRDC3, DSE, RAB3GAP2, LCORL, PIGA, ZNF510, VPS13C, SPATA13, USP9X, TCP11L2, UBXN7, LIPN, UEVLD,
SOS2, DOP1A, RICTOR, ZNF555, NPHP3, ZDHHC17, ATRX, GPATCH2L, BOD1L1, UBR1, NEMF, APPL1, ANKRD36B, ZNF197, CCNT2, PRPF39, CREB1, N4BP2, CNST, ZNF639, CHD6, THUMPD1, CREBRF, ARID4B, PNPLA8,
TTC3, ZNF415P1, ZNF616, MCPH1, AC027612.3, TOPORS, NUP58, RBM27, LCA5, WDR19, BCAT1, SAMD8, EIF2AK3, JMY, ZNF615, SMC5, ADAM28, RP11-841C19.1, SBNO1, MS4A14, ZNF470, SOCS6, SLC2A5, CCDC66, CPLANE1,
USP24, SLC5A3, PWWP2A, PTPN4, IFT80, METTL21AP1, LONRF1, SLC16A10, CFAP97, MAPK8, AZI2, RP11-437B10.1, NRIP1, KIDINS220, VPS54, RP5-1163L11.2, ZNF322, QRSL1, NBEAL1, SLC2A3, SLU7, TAF1D, ZNF283, ZNF841, PEX1
